# regulation of protein targeting to membrane

Organism: Pseudomonas aeruginosa PAO1
Source: Gene Ontology annotations
Aspect: biological process
Evidence codes: IBA biological aspect of ancestor

Any process that modulates the frequency, rate or extent of the process of directing proteins towards a membrane, usually using signals contained within the protein.

Genes annotated directly (3):
- PA4735 (hypothetical protein): involved in, IBA
- PA4879 (hypothetical protein): involved in, IBA
- PA5146 (hypothetical protein): involved in, IBA

Identifier: GO:0090313
Parent terms: is a regulation of cellular localization; is a regulation of protein targeting
Regulates: regulates protein targeting to membrane
